VSX1 (visual system homeobox 1)
Homo sapiens, ChEA3 tissue library, fibroblast

Content: genes co-expressed with the factor in samples of this tissue

Co-expressed genes (300):
PCDH8P1, GABRA1, R3HDM2P2, RD3, U40455.1, FAM197Y8, AC019178.3, SLC25A6P1, TNRC18P3, PLEKHG7, RP5-837O21.2, OR52E3P, LLNLF-136C3.1, REXO1L8P, RP11-290L1.6, RP1-142F18.2, GSTA10P, MTND4P20, OR4G11P, PROP1, RP11-159K7.1, ACTR3BP6, RP11-417L14.1, DUSP8P2, RP11-191L9.5,
ENPP7, VN1R87P, AC008694.3, IL13, GPR45, POU4F2, GAPDHP52, RP11-1223D19.5, DUX4L9, LHFPL3, THAP12P6, KLK12, TRAF6P1, SPATA31D1, AC060834.2, PRAMEF33, RFX6, TMEM252, RS1, CLEC6A, TGM6, RP11-333A23.2, SLC22A7, MTCO1P24, NLRP4,
FGFBP2, CCDC179, MED15P6, DPPA5, PNCK, SRARP, MEIOSIN, OR7E37P, HAO2, OTOA, CYP1D1P, NF1P7, SLC16A11, RPL23AP35, SUCLG2P4, SLC6A10P, WDR87, GIMAP4, C1orf87, FIGNL2, DLX5, CLEC12B, EXOC3L4, DUSP8P1, TMCO5B,
PHACTR3, TUBAL3, NR1H4, UCP3, TNFRSF17, SNX18P12, TCAM1P, DNAJB13, RP11-54D18.2, NANOGP1, TMPRSS13, UPP2, VSIG8, RP11-885B4.2, PCBD2, ANGPT4, SH2D7, RP4-791K14.2, KLRK1, NOXRED1, ADRB3, FASLG, LMNTD1, RP11-333E13.4, NRG2,
BPIFB1, RP1-296G17.3, KRTAP4-16, SOX7, GDF5-AS1, ANXA13, ASPA, FZD10, RBBP8P1, RP11-350E12.5, DGAT2, RP11-586D19.1, TAS2R4, ADH4, FOXI2, PSPN, PAH, HS3ST4, C8orf34, MTCO1P14, PRODH2, RSPH10B2, BNIP3P37, MESP2, HTRA4,
ZNF19, RSPH10B, RP11-15K19.2, DUX4, ZNF843, CYP1A2, AC026369.1, ATP13A4, TRAF3IP3, RP11-624J6.2, AC096664.1, AC156455.2, ASIC4, SNTN, SLC15A2, MOBP, LMX1B, TMC2, NPFFR1, SEC14L4, MDS2, STRN3, OPRD1, RP3-449O17.1, RENBP,
RP11-252A24.2, DYDC2, CFAP221, MEFV, STAR, EYA3, INGX, OLA1P2, HERC2P4, CRX, SPATA6L, EPHA6, SACK1B, KCNA7, MYO16, MRO, IL23R, SPDYE7P, CD22, CCDC88B, KIR3DX1, IQCF3, Z97634.3, C16orf95, TFR2,
STAC2, BSN, UCN3, DCX, AL365202.1, TTC22, AFF2, MTCYBP16, VXN, ITGAE, MTND2P8, TATDN1, CHRD, C2orf68, SETP22, ARHGAP30, AC016582.2, LRRC74BNL, TDRD12, ANKRD34A, RPL5P32, GAD2, PATE4, ELF5, GARIN1B,
RPL5P8, CTD-2501B8.1, SEC14L6, ATP6AP1L, LASP1NB, PCYT1B, VAV1, CTCFL, SLC16A10, PTPN7, MAS1, BCL10, IFNL3P1, ANKRD20A9P, CLEC7A, SLC24A4, AC112198.1, DPEP3, RPL5P11, DNM1P46, GPR157, OR7E148P, GDF7, NR1I3, KB-1980E6.2,
EEF1A1P20, CTD-2547L16.3, FUT2, NUGGC, AP002962.1, GGT6, SGSM1, TNFSF14, UGT1A1, RLIMP2, ZDHHC8BP, TMIGD2, ACTG1P14, RPS26P43, RUNX2, PDE6A, RP11-402K9.1, EMCN, MYO15A, NYAP2, GABRA3, LINC02898, MAST1, FGF22, TMPRSS2,
RP11-702C7.2, TRMT9B, CHP1, DCDC1, RPL21P111, SACK1F, CACNG8, MYO1F, CFAP107, IQCN, ZNF337, ZNF674, RPL37P4, EEF1GP1, NOS2P3, PRRG4, RP11-169K16.8, RP11-666A8.11, SEPTIN2P1, PCDHGA8, NLRP12, CACNB4, RP11-715F3.1, TBL1XR1, NTNG2,
IKZF3, CFAP70, DPYSL2, RHOQP3, AC110926.4, C4BPB, IARS2P1, SWSAP1, INO80C, ADAMTS18, LYL1, FAM124B, PROSER3, RPL35AP35, DNAAF1, RP11-352E6.2, SACK1H, RPS6KL1, CD180, KCNC2, RPL7AP8, VSIG1, TLL2, MT1B, HSD17B7P2
